Organism: Homo sapiens
Source: Harmonizome dataset TISSUES Text-mining Tissue Protein Expression Evidence Scores
Set type: tissue
Association: protein-tissue associations from automated text-mining of biomedical literature
Measurement: association by text-mining

Genes (148):
- SIRAL2 (SIR2 antiphage like 2)
- FSHR (follicle stimulating hormone receptor)
- CYP11A1 (cytochrome P450 family 11 subfamily A member 1)
- HOXA7 (homeobox A7)
- HRAS (HRas proto-oncogene, GTPase)
- KHDC3L (KH domain containing 3 like, subcortical maternal complex member)
- DDX43 (DEAD-box helicase 43)
- IL13RA2 (interleukin 13 receptor subunit alpha 2)
- CBY1 (chibby 1, beta catenin antagonist)
- CLCN4 (Cl-/H+ antiporter 4)
- NR5A1 (nuclear receptor subfamily 5 group A member 1)
- STAR (steroidogenic acute regulatory protein)
- CTAGE1 (cutaneous T cell lymphoma-associated antigen 1)
- GDF9 (growth differentiation factor 9)
- FDX1 (ferredoxin 1)
- EPN1 (epsin 1)
- ARL13B (ARF like GTPase 13B)
- PAWR (pro-apoptotic WT1 regulator)
- TDRD1 (tudor domain containing 1)
- FST (follistatin)
- SFPQ (splicing factor proline and glutamine rich)
- INHA (inhibin subunit alpha)
- COL4A1 (collagen type IV alpha 1 chain)
- MAGEA12 (MAGE family member A12)
- TP53 (tumor protein p53)
- GJA1 (gap junction protein alpha 1)
- EPHA8 (EPH receptor A8)
- CERT1 (ceramide transporter 1)
- DGAT2L6 (diacylglycerol O-acyltransferase 2 like 6)
- PARD3 (par-3 family cell polarity regulator)
- GTF3C1 (general transcription factor IIIC subunit 1)
- ACVR1B (activin A receptor type 1B)
- RECQL4 (RecQ like helicase 4)
- RAD17 (RAD17 checkpoint clamp loader component)
- SCP2 (sterol carrier protein 2)
- BMP15 (bone morphogenetic protein 15)
- IGF1 (insulin like growth factor 1)
- FN1 (fibronectin 1)
- FOXL2 (forkhead box L2)
- BLM (BLM RecQ like helicase)
- USP7 (ubiquitin specific peptidase 7)
- CCDC34 (coiled-coil domain containing 34)
- MSLN (mesothelin)
- HOXB6 (homeobox B6)
- PRKG2 (protein kinase cGMP-dependent 2)
- PHB1 (prohibitin 1)
- CAV2 (caveolin 2)
- BDP1 (BDP1 general transcription factor IIIB subunit)
- AKT1 (AKT serine/threonine kinase 1)
- LMNB2 (lamin B2)
- IFT88 (intraflagellar transport 88)
- DLX6 (distal-less homeobox 6)
- RGS16 (regulator of G protein signaling 16)
- COL4A2 (collagen type IV alpha 2 chain)
- TXN2 (thioredoxin 2)
- HOXC6 (homeobox C6)
- PTK6 (protein tyrosine kinase 6)
- BAGE2 (BAGE family member 2 (pseudogene))
- CLOCK (clock circadian regulator)
- SMAD2 (SMAD family member 2)
- ADAM8 (ADAM metallopeptidase domain 8)
- SMO (smoothened, frizzled class receptor)
- COIL (coilin)
- PROM1 (prominin 1)
- RGMB (repulsive guidance molecule BMP co-receptor b)
- EPHA5 (EPH receptor A5)
- PROK1 (prokineticin 1)
- KNL1 (kinetochore scaffold 1)
- CHM (CHM Rab escort protein)
- HOXA11 (homeobox A11)
- CHRM1 (cholinergic receptor muscarinic 1)
- PRDX3 (peroxiredoxin 3)
- CCNB1 (cyclin B1)
- EIF2AK3 (eukaryotic translation initiation factor 2 alpha kinase 3)
- ANG (angiogenin)
- FH (fumarate hydratase)
- CYP19A1 (cytochrome P450 family 19 subfamily A member 1)
- TGFB1 (transforming growth factor beta 1)
- DCSTAMP (dendrocyte expressed seven transmembrane protein)
- FZD4 (frizzled class receptor 4)
- NANOG (Nanog homeobox)
- ST3GAL4 (ST3 beta-galactoside alpha-2,3-sialyltransferase 4)
- ROBO2 (roundabout guidance receptor 2)
- EPHA3 (EPH receptor A3)
- PMEL (premelanosome protein)
- KHDRBS1 (KH RNA binding domain containing, signal transduction associated 1)
- DUT (deoxyuridine triphosphatase)
- PVR (PVR cell adhesion molecule)
- FANCD2 (FA complementation group D2)
- MIR222 (microRNA 222)
- ERBB2 (erb-b2 receptor tyrosine kinase 2)
- CCL1 (C-C motif chemokine ligand 1)
- MAGEA1 (MAGE family member A1)
- TF (transferrin)
- GZMB (granzyme B)
- PCNA (proliferating cell nuclear antigen)
- SMAD6 (SMAD family member 6)
- GCLM (glutamate-cysteine ligase modifier subunit)
- HOXB7 (homeobox B7)
- EP300 (EP300 lysine acetyltransferase)
- ROBO1 (roundabout guidance receptor 1)
- TFPI2 (tissue factor pathway inhibitor 2)
- MIR221 (microRNA 221)
- HLA-G (major histocompatibility complex, class I, G)
- ACVR2A (activin A receptor type 2A)
- NEFL (neurofilament light chain)
- NR5A2 (nuclear receptor subfamily 5 group A member 2)
- PCSK6 (proprotein convertase subtilisin/kexin type 6)
- EGFR (epidermal growth factor receptor)
- CHPF (chondroitin polymerizing factor)
- KRT16 (keratin 16)
- RGS2 (regulator of G protein signaling 2)
- UBA52 (ubiquitin A-52 residue ribosomal protein fusion product 1)
- IL1A (interleukin 1 alpha)
- SERPINB2 (serpin family B member 2)
- PAM (peptidylglycine alpha-amidating monooxygenase)
- EFNA5 (ephrin A5)
- AMH (anti-Mullerian hormone)
- PLD2 (phospholipase D2)
- MARS1 (methionyl-tRNA synthetase 1)
- KCNN4 (potassium calcium-activated channel subfamily N member 4)
- CDH11 (cadherin 11)
- SEPTIN5 (septin 5)
- PTBP1 (polypyrimidine tract binding protein 1)
- GATA4 (GATA binding protein 4)
- AMACR (alpha-methylacyl-CoA racemase)
- FASN (fatty acid synthase)
- EDN1 (endothelin 1)
- PTGS2 (prostaglandin-endoperoxide synthase 2)
- NPC1 (NPC intracellular cholesterol transporter 1)
- BMP7 (bone morphogenetic protein 7)
- DLX5 (distal-less homeobox 5)
- ADIPOR2 (adiponectin receptor 2)
- TXNRD2 (thioredoxin reductase 2)
- MDM2 (MDM2 proto-oncogene)
- PAPPA (pappalysin 1)
- CEBPB (CCAAT enhancer binding protein beta)
- AHR (aryl hydrocarbon receptor)
- CPE (carboxypeptidase E)
- PNPLA2 (patatin like domain 2, triacylglycerol lipase)
- SREBF2 (sterol regulatory element binding transcription factor 2)
- HSD3B1 (hydroxy-delta-5-steroid dehydrogenase, 3 beta- and steroid delta-isomerase 1)
- CREM (cAMP responsive element modulator)
- STS (steroid sulfatase)
- ADIPOR1 (adiponectin receptor 1)
- GCLC (glutamate-cysteine ligase catalytic subunit)
- BMPR2 (bone morphogenetic protein receptor type 2)
- NCOA1 (nuclear receptor coactivator 1)

Gene list: primary cell line
